Organism: Homo sapiens
Source: Harmonizome dataset Reactome Pathways 2024
Set type: pathway
Association: protein-pathway associations from curated pathways
Measurement: association by literature curation

Genes (14):
- PPP2R5C (protein phosphatase 2 regulatory subunit B'gamma)
- AXIN1 (axin 1)
- PPP2R5B (protein phosphatase 2 regulatory subunit B'beta)
- PPP2R5D (protein phosphatase 2 regulatory subunit B'delta)
- AMER1 (APC membrane recruitment protein 1)
- PPP2R1B (protein phosphatase 2 scaffold subunit Abeta)
- PPP2R5A (protein phosphatase 2 regulatory subunit B'alpha)
- GSK3B (glycogen synthase kinase 3 beta)
- PPP2R5E (protein phosphatase 2 regulatory subunit B'epsilon)
- CSNK1A1 (casein kinase 1 alpha 1)
- APC (APC regulator of Wnt signaling pathway)
- PPP2R1A (protein phosphatase 2 scaffold subunit Aalpha)
- PPP2CA (protein phosphatase 2 catalytic subunit alpha)
- PPP2CB (protein phosphatase 2 catalytic subunit beta)

Set: APC truncation mutants have impaired AXIN binding
Link: https://reactome.org/PathwayBrowser/#/R-HSA-5467337
